Organism: Homo sapiens
Source: Harmonizome dataset TISSUES Text-mining Tissue Protein Expression Evidence Scores
Set type: tissue
Association: protein-tissue associations from automated text-mining of biomedical literature
Measurement: association by text-mining

Genes (1646):
TYR, MITF, PMEL, MLANA, TYRP1, FN1, DCT, MMP2, MC1R, HLA-A, MELTF, TP53, ABCB5, AKT1, MCAM, IL2, CASP3, SEBOX, HLA-B, CSPG4, HPSE, MIA, MAGEA3, IFNA1, MMP9,
TNFSF10, BAX, CD4, HRAS, ANXA5, ICAM1, CD44, CSF2, NRAS, ENPP2, RAB8A, STAT3, CDH1, TNF, CASP9, VEGFA, BCL2L1, CDH2, CDKN1A, KRAS, FGF2, PLG, POU3F2, CCND1, BIRC5,
CASP8, PARP1, IL24, ITGAV, CDK4, LOX, ITGA4, BRAF, NLE1, FLNA, TIMP2, IFNB1, CREB1, NIBAN2, PLAT, POMC, FASLG, JUN, CXCL8, TMX4, HLA-C, CD36, CXCL1, BCL2L11, MMP1,
PTEN, IL1A, TGFB1, MMP14, CDKN2A, CDK2, PLAU, MTOR, SCARB2, MET, IGHV3-30, STAT1, SOX10, BIRC7, PNPT1, MSH4, XIAP, EPHA2, CTSB, GPI, TIMP1, CD63, LAMP1, NGFR, THBS1,
ZHX2, SRC, RAC1, FAM220A, MIR211, SAT1, RAC3, SCARB1, MAGEA1, MGAT5, OCM, IL1B, WNT5A, OSM, HSPA4, IFNA2, IL6, CD80, LGALS3, PRF1, AIFM1, DIABLO, IGF1R, TF, SP6,
ADAM15, VCAM1, PAX3, AKT3, BCL2, ARHGAP22, AMFR, SDCBP, APAF1, FAP, PXN, MYO5A, GPNMB, CD86, CD276, RAB27A, ATM, MNT, PROM1, MGAT3, CDKN1B, TSPO, NFKBIA, CALR, B2M,
EGFR, BRMS1, PTK2, BRMS1L, MDM2, CCR7, CDH5, HSP90AA1, MCRIP2, SOD2, LPO, GZMB, IFNG, CANX, CAT, SLC33A1, FLT1, IL10, MLPH, EDNRB, VEGFC, RPSA, MAPK8, H2AX, HDAC9,
SDC2, SPARC, ALCAM, LGALS7, TBX2, DHRS1, CXCL12, LUM, CCNB1, CIITA, DOCK3, VCL, NGF, MYC, COL18A1, KLRK1, CIMIP1, HIF1A, REL, UPRT, DSN1, TNC, EIF2AK3, ETS1, ITGA2,
PTGS2, SLFN14, TFRC, GLB1, ERBB2, PCNA, RHAG, BSG, STAT2, IL15, DNMT3B, SPP1, SELP, CSHL1, KDM5B, CASP4, CDK1, CTSL, GNAQ, TRPM1, FOS, SP1, CXCR4, PCCA, CSE1L,
CD58, NABP1, ERBB3, ITGB3, F3, ALB, TMIGD2, CD40, TBC1D16, IGF2BP1, CASP2, CDC42, VWF, DNTT, EPHB4, ATF6, BMF, B4GALNT1, CEACAM1, F2R, PPP1R14B, ITGAM, HBA2, HBA1, TERT,
ATF1, ABCB1, CHEK1, CCL21, CXCL10, HSPB1, ILK, MGMT, CDC25C, DNMT1, CTLA4, EZH2, TBX3, KISS1, CAV1, IL20RB, CALM3, CALM2, ST8SIA1, MAP2K1, CTSS, CALM1, IL18, GADD45A, CCN3,
FGF1, PNMA2, GNA11, LGALS1, ATF2, SELE, GRM1, KDR, SHC2, FOXP3, LGALS9, ODC1, SLC4A1, CXCR1, ATR, PRIMPOL, CD83, ING1, PEBP1, CD47, BECN1, ELP6, VDR, ABCB8, CTC1,
CXCR2, CTBP1, BANP, TOP1, EDN3, S100A2, APBB1IP, F2, ASS1, S100B, TNFRSF1A, SRSF1, BAGE2, TGFB2, VPS33A, TFAP2B, HNF1B, RNH1, L1CAM, VPS16, IL20RA, DSG2, SCGB1D1, EFNB2, BIRC2,
EGR1, IGF1, MIR137, HGF, ITGA5, XBP1, CDK6, PRDX5, TYRO3, MMP7, FLNB, TM9SF4, HLA-E, PRKDC, ENPP6, RAB33A, MORF4L2, RB1, LGALS3BP, GNG2, TIMP3, PLAAT4, SPRY4, IFIT2, MAPK3,
CD9, MMP13, ITGA6, HAUS3, CD151, HLA-DRB1, SKP2, NUP88, SPRED3, IL4, ITGB8, MAGEA2, FAM120B, TOP3B, PCDHB16, PDIA3, RPS6KB1, CCR4, WNT3A, ERN1, ITGB1, VCAN, NUAK2, ZNF396, IRF1,
SERPINB2, GSTA1, BAG4, GSTA2, RHOJ, TLR4, SMARCA2, ARHGAP35, ADAM9, GPR174, PLK1, CD69, ORC6, ATG5, RAB37, HNF4A, CCL2, IKBKB, BIRC6, MAP3K5, CCN1, RND3, GSTA3, MCL1, GSTA4,
EDEM1, PMAIP1, JUND, ING3, SLFN13, RAD50, ENDOG, ANG, NOTCH1, NEK11, PDGFB, SDC4, FLNC, GDF15, FOXD3, TGM2, PDGFRB, POLR1E, DDX56, CENPF, MX1, NES, CALHM6, MARCKS, PDCD4,
SCN10A, IDO1, TRIM16, EZR, ZEB1, SMARCA4, INS, NEDD9, CXCL9, CXCR3, DHDH, BCL2A1, TYMS, CD40LG, NUBPL, EIF4A1, GSR, TH, ABCA5, ADORA3, RAG2, GLI2, ABCF3, TLR3, HSF1,
INPP5E, MICA, SHROOM1, ABCD4, ITGB6, CTSA, RAB5B, CCR5, FTL, THY1, PAK1, AIRE, MAGEH1, RAD17, HLA-G, NQO1, IFNA4, SASH1, TMSB4X, MIR203A, GAGE1, SMAD3, NCR1, GSK3B, IFNAR1,
GUSB, CAPN3, RELA, NANOG, CTNNB1, CD226, ITGB7, PKN1, CD1D, ULBP2, HMGB1, ETV4, HDAC1, DHFR, EDN1, PIK3R5, IL7, RAB23, ADCY2, BCL3, H3-7, CNKSR3, GPX1, MMP16, EIF3F,
OSMR, SERPINE1, SEPTIN4, ITGA2B, RARB, H3-3B, H3-3A, RASSF1, HSPA6, PXDN, MYRIP, CARD17P, MMP3, GGT1, CRYBG1, FADD, THAP5, TNXA, CDK11A, TNXB, EIF4EBP1, TAPBP, BMI1, SLFN11, PTP4A3,
ADAM10, CTSD, SPHK1, CCN4, STX7, HMOX1, SMUG1, GPX5, B3GAT1, RNASE1, FTH1, AGER, TNS1, MAML1, SPRY2, PTGR2, OCM2, PGF, LMAN1, RHOB, INPP5J, NOS2, TRAC, ACVR1B, XRCC6,
PRAME, GPR18, ELP5, S100A4, TSPAN8, DBF4, RARS1, STK17A, NBPF10, SOX2, ERBB4, NRCAM, HMBS, MTAP, GPX4, SIK2, NRP2, AXL, MDM4, CD34, PPARG, ACTG1, RET, LEF1, RAPGEF3,
SSR2, RASEF, DPH3, CCL27, ASIP, EIF3CL, ESAM, AAMP, PRKN, RNF19B, MRE11, CYP27B1, MMP8, DOCK10, CXCR6, RAB17, VPS39, IL2RA, USP13, DKK1, HDAC3, SMAD2, SLFN5, HSPA1A, MSH2,
MAGEB3, LAMP2, COL4A2, GSDMC, NRP1, ABCG2, PTAFR, ITGB2, PLD1, AXIN1, MOCOS, GAPDH, TCF20, FZD5, PTRH2, GAGE12I, ANXA1, MRFAP1, ALDH1A3, RDX, CDC37, JAK1, CDC25A, HLA-DRB4, TPM3,
RAP2B, SACK1D, RRM2, JAK2, XPO1, DDX19B, DECR1, KRT15, CTAG2, PARP2, ANTXR1, MAP2K4, SHC4, ING4, PPM1M, GPR55, LAMB2, ATF3, HOXB7, SELL, MAGEA6, VEPH1, HAX1, VASP, TXN,
KCNK9, TLR9, TGFB3, NUCLEOLIN, CD59, ANXA7, LTA, BLVRB, ANXA2, ARL6IP4, NME1, MPEG1, BRCA1, GSTP1, DLK2, MAGED1, HSPA1B, TRIM6-TRIM34, TRIM34, SLC25A29, CASD1, DPP4, SMPD1, SAPCD2, KITLG,
ST8SIA6, BHLHE40, MSH6, NME2, TAP2, XAF1, MSN, MUC4, ABCF1, LTF, E2F1, RAB30, NXPH4, RPS6KA1, DDT, VWA5A, TFDP3, CHPF, FABP7, UGCG, NEU3, SSR3, PDPN, IL10RA, MAPK1,
TLR7, ATP6V1D, RAB4A, P2RY10, TRRAP, FSCN1, HSPD1, YY1, NID1, HLA-DMA, FUT3, PARK7, P4HB, ITGA3, MAP2K3, GAK, ABCA9, HPS4, H4C3, H4C2, H4C1, H4C6, H4C5, H4C4, H4C12,
H4C11, H4C9, H4C8, H4C15, H4C14, SKI, GJA1, H4C13, NCAM1, H4C16, FNDC1, COL21A1, BIRC3, LAP3, GJB2, ITGAL, NOX4, FAM215A, UNC5B, MUC1, DDX43, RRM1, MBTPS1, ILKAP, EFNA1,
SMAD7, HDC, IL1RN, PSMB10, RPS6, CCNE2, EIF3C, TFAP2A, CHKA, MAP2, CCN2, DDIT3, MIR221, HSPA8, MGRN1, PF4, CTSH, SEPTIN6, PSMB2, ANGPT2, LDLR, CD55, HSP90B1, TOP1MT, ACER2,
CTHRC1, TNFRSF10A, MCM6, PTN, JAM3, MYL9, ANAPC1, TNFSF9, JAM2, MMP19, ACTB, IL6R, WEE1, STK11, NDRG2, ITGB4, CFLAR, CFL1, PAQR3, HRH2, ALDOA, GLIS2, RAB1B, RPS27L, IVL,
HPS6, SAR1A, GPR160, ARF3, PAOX, PHRF1, DYNLT1, GMPR, TP53BP1, ID1, PTGDS, MAF, KLRD1, BRD2, EIF2S1, C19orf48P, CCND3, ABCF2, ABCA12, CYP2R1, GADD45B, ABCE1, EIF4A2, ABCA7, STX8,
IGSF8, MIR27B, SOCS1, MYO18A, HLA-DRB5, CSF1R, MIR145, TCF12, ABCB6, CASP6, DEPTOR, NME3, NME4, MLXIPL, PMS2, CDCP1, MLH1, TFPI2, MYO1B, TOP3A, HOXC11, AXIN2, MRTFA, PKD1, CCDC27,
CDH3, LIF, PRSS8, BLM, DCD, SP8, ZNF287, TFAP2C, ARF6, IL6ST, ZC3HC1, TYK2, GGT2P, ARHGAP1, ECM1, PBK, TXNIP, OPN4, IQGAP1, ITGA10, PIMREG, IRF9, BST2, ADRB2, TUBBP5,
FUT5, RAD51, FCGR1A, IFI16, TUBBP1, ITGA1, IL2RG, ALDH1A1, CUL5, GNGT1, RIN1, BUB1B, CFI, ZNF224, EPHA3, JUP, ANKRD6, TXNRD1, FOXN3, MAN2A2, CCDC6, CDK10, CCNF, THRA, ZFYVE16,
TOX2, CDC6, PDCL, JAG2, HSPBAP1, IL36A, UBE3C, NNT, FANCD2, HMGA2, MYBL2, CD38, SOCS3, HTRA2, HIPK2, THTPA, CHRNA4, CUTA, RAD52, GALNT1, DOT1L, PRDX1, WSB2, CUL4A, TNFRSF10B,
THBD, NPC2, IER5, RACGAP1, INA, NLK, MMP28, PDE4A, MYB, LYZ, TRAF7, ROS1, ABCB4, RECQL5, PKD1P6, RAB13, ABCC4, PRKD1, ADAM23, IFNA21, ANGPTL4, RECQL, CDK9, BZW1, IFNL1,
CRYZ, CD163, SCNN1A, SKA1, XRCC3, IFNA17, OPN1SW, SRXN1, CASP5, PPARD, UCN, MAN1A1, DSP, NOTCH4, RCE1, ANTXR2, RORC, CD82, BEAN1, KRT8, CDC20, SSX4, SSX4B, PTPN11, DNAJB4,
MRTFB, NID2, RAD18, SYTL4, CMTM5, PROX1, PLPP3, KCNRG, SLC22A3, TP53INP1, SSX1, RLBP1, SLC22A2, HPRT1, TRAF4, ACKR5, ADAM22, FCGR2B, CDK13, GZMK, SPAG11A, NMT2, GJB5, FXYD5, PDGFA,
ABCC2, SOCS2, SPAG11B, WRNIP1, PDZD4, GGT6, BDNF, TSR2, GPR4, KIT, PGM3, GGTLC1, FANCC, GDF3, CHRM3, MN1, PPIA, CCNC, GGT5, GGT7, DFFA, RBBP4, OGFR, SDC1, SLC22A1,
RGS19, ICMT, PCLAF, MAP3K20, SNAI1, PEPD, IRF2, MAP1LC3B, PIAS4, MAGEC1, ZNF384, GLYAT, CIP2A, VBP1, CCND2, TPP2, CSTA, BUB3, AP1M2, SLC25A4, MIRLET7B, GGCX, USP18, PCDHGA10, IL21,
AP2M1, SERTAD1, OCA2, HES1, MMACHC, PTPRD, GSDME, TTC4, PAX7, TAGLN, SLC4A3, LIG1, ADGRG1, CASP10, PDIA6, IDE, TRIM37, PAX4, SEC23B, GPR143, SSX3, SNAI2, FCGRT, SERINC3, GCLC,
NDRG1, PNMA6A, WT1, BRCA2, PSMA3, CAPZA1, CLTC, HSPH1, FPR1, NME1-NME2, EEF1D, ETFA, MVP, RPS27, AIMP1, MAGEA4, ABI1, PTPN12, AGR3, SSX8P, HRG, VDAC2, DTYMK, SNAI3, ITIH3,
RPLP1, TACR1, SSX6P, PSMD14, HSF2, KIR2DL4, P4HA2, CCR2, ADAM17, MRC1, RRH, UQCRC1, LZTS1, FASN, UGT2B10, STMN1, SCNN1G, LIG3, SLC35G2, GAL, ACD, CDY2A, IFNGR1, WDR83, BUB1,
ZBTB10, CXCL2, TUBA1B, MXD1, LOXL3, UBR5, FAM78A, UBE2D3, PSMA5, AHCYL1, FAS, POLI, PCDH1, CDKN2D, KCNJ1, STAT5A, SP3, NAT8, SNCA, NPTXR, GADD45G, HAVCR2, SRSF9, AK6, GCLM,
LGSN, TSC1, LOXL4, UBN1, HNRNPA2B1, GNAT1, HMGN1, CDKN2B, CD177, SMO, MMD, KIFBP, CDK7, ISG15, ETS2, MLLT6, DEFB105B, NBEA, DHODH, RIPK4, DCK, POPDC1, OPN5, OSTM1, PRPF19,
CSAG3, CSAG2, CUL2, CSMD1, MLLT3, GLI1, PPIF, NCAPG2, NCAPH, APOBEC3A, PA2G4, TUBA1C, CAST, CD200, HSF4, TUBB2A, HM13, MCHR1, GNAT2, NOP2, CDY1B, IRAK2, FAXDC2, CDK5R1, CNN1,
FBXW7, PPP2R1A, SLITRK2, SSX5, DPT, YWHAG, GCAT, CUX2, WDR46, HAS3, AFF1, PLIN2, UGT2B7, SIRT2, IL19, TNFRSF11B, TRPV4, MIR19A, KREMEN1, ABCC11, MECOM, MSMB, CIDEB, KHSRP, SESN2,
TUBB, DSCR8, NAPA, COBL, KLF10, BMP7, ARHGAP27, GPX2, MAGEC3, CAMLG, CD27, CIAPIN1, MLLT1, BTG2, S1PR3, CLEC11A, VPS11, S1PR2, KDM4B, YBX3, H2BC26, H2BC18, H2BC9, KLK11, H2BC5,
KIN, SGK1, TRPM8, H2BC1, ENGASE, SLC30A2, P2RX7, KLRC2, TRIM28, LINS1, SUCLG1, GALNT14, FSCN3, H2BC7, H2BC4, OGDH, CLTRN, FAT1, EEA1, PERP, PTER, WAS, FSCN2, MORF4, CD2AP,
GNAZ, MTNR1B, BAIAP2, CNNM1, TNFRSF10C, HNRNPDL, HDAC2, EPHX3, ERP29, GRIN3B, REC8, CTNND2, SNX16, EFHD2, CFP, AHRR, MBOAT2, FLT4, HSPA1L, NOTCH2NLA, SRY, MAP3K9, NOTCH2, MAEA, GLRX2,
KIF5B, PSMB5, HNRNPC, CD79B, CRHR1, MT1A, TNFAIP8, CD19, ACOD1, ACTR2, LGALS7B, CD81, HTN3, CTF1, RUNX3, ELAVL1, CDIPT, ID2, MYO1E, IRS1, MIRLET7C, ARG1, GFI1B, WFDC1, MYO1C,
NEIL1, RPL41, CDC7, MMP25, IMPDH2, HBEGF, KLRB1, S100A6, DNASE1, TYROBP, YES1, CBS, RTN4R, PCSK9, ARID4A, STAB1, HAS2, KRT14, HYOU1, CD2, CSF2RA, KLKB1, EEF2, TRAF6, ADRM1,
ENO1, PLA1A, SLC11A2, SSR4, HAL, DERL3, MCHR2, ULBP1, GML, IFI27, SLC30A4, GYPC, RNASE3, GINS1, SLC27A3, TNFSF13B, CTRC, HDAC7, IGHV4-34, STX17, SGK3, KRT75, MCM8, KIFAP3, TSN,
E2F3, CLDN3, PHB1, CILK1, RNF7, ISL1, PLXNC1, MOGS, DHRS9, ICAM2, RRAGD, TPPP, IGF2R, CD244, IGF2BP3, NECTIN2, GPR176, DLC1, RPL32, MIR210, PRDX4, NPM1, IRAK4, SLAMF6, HDAC8,
F10, AQP2, FDPS, ATP8A1, FRY, PPP1R14C, LAMC1, CXCL16, MAP2K2, F7, JAG1, DENND2D, CYTH2, GART, LOXL2, ARHGEF6, TSC2, PLIN3, PARG, IARS1, ULK1, MLYCD, AP1S2, DLG5, PLP2,
PAX9, MAGEA12, IQGAP2, MYH7, NCK2, IGFBP7, DDB2, OPN3, VPS72, SELENBP1, CENPE, STAP2, ICOSLG, LIFR, PSME1, GPLD1, DDR2, TBC1D4, PRUNE1, CISH, GPR132, NFYA, S1PR1, LILRB1, CLDN4,
CDKN2C, MGAT4C, RFK, ARNT, IL11, AGR2, DUSP5, TIPARP, CDC50B, BAALC, ADAMTS2, AGPAT2, CD248, SLC5A4, CHRM1, GPRASP1, ST3GAL5, PSCA, PTPN2, SLC35A2, LYVE1, GAS6, GTF2B, KDM5A, HFE,
CLU, CYP24A1, CD46, DDX53, MAP3K7, LIMK1, MRPL40, NLRP3, FAT4, MICB, DBN1, GYPE, PIK3C3, POU4F3, FTSJ1, TXN2, RECK, CDCA2, FCER2, BTLA, ATG7, CXCL6, TLE1, AIM2, UBE2D2,
SFRP1, TAC1, LRATD2, GRM8, RNPEP, DNAH8, UGT1A3, CTSG, ABCC1, MYADM, TFAP2E, BCAN, GZMM, GNRH1, TNFSF11, ASPM, CLEC9A, CSNK2A1, KRT35, PARD3, IL3, IDH1, CES2, CASP7, DDIT4,
DDAH1, DDX21, CSF1, WNT1, MAGEA10, TPM1, PRB3, PC, VENTX, MX2, NR3C2, EDN2, IMPA1, CX3CL1, WARS1, KRT5, PIK3CD, LAMA5, GRIA4, SEMA6C, SOX4, SIPA1, NUDT21, GRP, VDAC1,
SPANXA1, SPANXA2, LONP1, MIR31, EPGN, GCNT4, GLRX, UGT1A7, AHCY, MYD88, KLRG1, MAGEA8, SSX2B, PVR, EPOR, UGT1A10, UGT1A8, UGT1A5, DIDO1, EFNA5, CDH20, DDR1, UGT1A4, KRT32, EVI2B,
SDHAF2, SRPX, POU4F2, ARHGEF17, DNAJA1, ROBO1, P2RY2, HSPA9, ZNF347, GIPC3, HGS, HLA-DQB3, CAB39, NR3C1, EIF2AK1, PTPRU, POLDIP3, SPA17, PTCH1, NSL1, SUV39H1, TSG101, CCNT1, FGFR3, UGT1A9,
SELPLG, MGP, CCL3, NOG, PTPN3, FAIM2, PHF19, SERPINF2, DOK1, WNT3, PIM2, PIK3CA, VIM, SKP1, FZD3, GBP5, ARAF, SERPINB5, PI3, IFT122, MAP3K14, SCNN1B, GNA15, PRLR, RNASET2,
MYCL, ATP11A, PTHLH, IGLV2-14, C1QBP, GBA1, BBOX1, CSTB, F5, EVI5, HVCN1, RASD1, CEBPE, ZFYVE9, TGFA, TMEM132D, BBC3, TPT1, VEGFB, KLRC1, PPP1R3B

Gene list: skin cancer cell
The two most common forms of skin cancer are basal cell carcinoma and squamous cell carcinoma. Together, these two are also referred to as nonmelanoma skin cancer. Melanoma is generally the most serious form of skin cancer because it tends to spread (metastasize) throughout the body quickly. (BRENDA Tissue and Enzyme Source Ontology, BTO_0001286)
